# GO0042221 response to chemical stimulus

Organism: Mus musculus
Source: miEAA, miRWalk GO mature

microRNAs (24):
- mmu-miR-134-5p
- mmu-miR-15a-5p
- mmu-miR-181a-5p
- mmu-miR-296-5p
- mmu-miR-1a-3p
- mmu-miR-16-5p
- mmu-miR-503-5p
- mmu-miR-30e-5p
- mmu-miR-7b-5p
- mmu-miR-34c-5p
- mmu-miR-136-5p
- mmu-miR-425-5p
- mmu-miR-470-5p
- mmu-miR-340-5p
- mmu-miR-195a-5p
- mmu-miR-449a-5p
- mmu-miR-181a-1-3p
- mmu-miR-497a-5p
- mmu-miR-122-5p
- mmu-miR-34a-5p
- mmu-miR-210-3p
- mmu-miR-26a-5p
- mmu-miR-145a-5p
- mmu-miR-362-5p
